DNA-directed RNA polymerase activity
Homo sapiens, Gene Ontology annotations

Catalysis of the reaction: nucleoside triphosphate + RNA(n) = diphosphate + RNA(n+1). Utilizes a DNA template, i.e. the catalysis of DNA-template-directed extension of the 3'-end of an RNA strand by one nucleotide at a time. Can initiate a chain 'de novo'.

Identifier: GO:0003899
Parent terms: is a 5'-3' RNA polymerase activity
Aspect: molecular function
Evidence codes: IBA biological aspect of ancestor; IDA direct assay; IEA electronic annotation; IMP mutant phenotype; ISS sequence or structural similarity; NAS non-traceable author statement; TAS traceable author statement

Genes annotated directly (23):
- CRCP (CGRP receptor component): enables, IDA PMID:12482973
- MED20 (mediator complex subunit 20): enables, NAS PMID:9933582
- MED21 (mediator complex subunit 21): enables, TAS PMID:8598913
- POLR1A (RNA polymerase I subunit A): enables, IMP PMID:23782956; IDA PMID:34671025; IDA PMID:36271492; IEA
- POLR1B (RNA polymerase I subunit B): enables, IDA PMID:34671025; IDA PMID:36271492; IEA
- POLR1C (RNA polymerase I and III subunit C): contributes to, IBA | enables, TAS PMID:9540830; IEA
- POLR2A (RNA polymerase II subunit A): enables, IDA PMID:23748380; TAS (part of transcription by RNA polymerase II; occurs in nucleus) PMID:29849146; TAS PMID:2999107; NAS PMID:7622068; 2 more
- POLR2B (RNA polymerase II subunit B): contributes to, ISS | enables, IDA PMID:23748380; IDA PMID:9852112; IEA
- POLR2E (RNA polymerase II, I and III subunit E): contributes to, IBA | enables, TAS PMID:7828586; IEA
- POLR2I (RNA polymerase II subunit I): contributes to, IBA | enables, TAS PMID:8265347; IEA
- POLR2J (RNA polymerase II subunit J): contributes to, IBA | enables, TAS PMID:8797801; IEA
- POLR2L (RNA polymerase II, I and III subunit L): contributes to, IBA | enables, TAS PMID:8524256; IEA
- POLR3A (RNA polymerase III subunit A): enables, IDA PMID:34675218; NAS PMID:9331371; IEA
- POLR3B (RNA polymerase III subunit B): enables, IDA PMID:34675218; IEA
- POLR3C (RNA polymerase III subunit C): enables, TAS PMID:9171375
- POLR3F (RNA polymerase III subunit F): enables, NAS PMID:9171375
- POLR3G (RNA polymerase III subunit G): enables, TAS PMID:9171375
- POLR3H (RNA polymerase III subunit H): enables, IDA PMID:12391170; IEA
- POLR3K (RNA polymerase III subunit K): enables, TAS PMID:9869639; IEA
- POLRMT (RNA polymerase mitochondrial): enables, TAS PMID:17337445; IDA PMID:18685103; IDA PMID:21278163; TAS; 2 more
- PRIM1 (DNA primase subunit 1): enables, IDA PMID:24043831; IDA PMID:26975377; IEA; IBA; 1 more
- PRIM2 (DNA primase subunit 2): contributes to, IMP PMID:25550159
- PRIMPOL (primase and DNA directed polymerase): enables, IDA PMID:24126761; IDA PMID:24207056; IDA PMID:24240614; IDA PMID:24267451; 6 more

Genes annotated directly: contributes to, IBA | enables, IEA (8):
- POLR1D (RNA polymerase I and III subunit D)
- POLR1H (RNA polymerase I subunit H)
- POLR2C (RNA polymerase II subunit C)
- POLR2F (RNA polymerase II, I and III subunit F)
- POLR2H (RNA polymerase II, I and III subunit H)
- POLR2J2 (RNA polymerase II subunit J2)
- POLR2J3 (RNA polymerase II subunit J3)
- POLR2K (RNA polymerase II, I and III subunit K)

Complexes and other annotated entities (4):
- DNA ligase IV complex: enables, IDA PMID:19332554
- DNA polymerase alpha:primase complex: enables, IDA PMID:26975377
- DNA-directed RNA polymerase I complex: enables, IDA PMID:34887565
- DNA-directed RNA polymerase III complex, POLR3G variant: enables, IDA PMID:33335104; IDA PMID:33558764
